DisGeNET Gene-Disease Associations
Organism: Homo sapiens
Source: Harmonizome
Gene-disease associations sourced from curated repositories, GWAS catalogues, animal models and the scientific literature

Clinical Capillary Leak Syndrome: SERPING1
Atypical Endometriosis: ARID1A, ESR2, SKP2
Duplication Of The Proximal Phalanx Of The Hallux: RAB23
  Partial or complete duplication of the proximal phalanx of big toe. (Human Phenotype Ontology, HP_0010093)
Pigment Dispersion: PMEL
Broad Long Bone Diaphyses: BGN
Subungual Keratoacanthoma: CTTN, MSH2, NFKB1
Obscure African Cardiomyopathy: CLCN1
Chondrocalcinosis 2, Sporadic: ANKH
Infection Pyogenic: DECR1
Endometrial Cyst: PTEN
Dissociative Identity Disorder: DISC1, MYC
Congenital Urinary Tract Obstruction: CST3, TGFB1
Abnormality Of The Femoral Metaphysis: CHEK2, RB1, TP53, TRIP11
  An anomaly of the femoral metaphysis. (Human Phenotype Ontology, HP_0006489)
Marfanoid Hypermobility Syndrome: FBN1
Malignant Childhood Hemangiopericytoma: CCN2
Lymphedema Of Lower Extremity: FOLH1
Oculopharyngodistal Myopathy: GCG, MYH2, PABPN1
Schneiderian Papilloma, Inverted: CTTN
Dyshormonogenic Goiter: DUOXA2, SLC26A4, SLC26A7
Triangular Shaped Middle Phalanx: BMP2, BMPR1B, GDF5
Cycloid Psychosis: FOS
Renal Hypouricemia: PKD1, SLC22A12, SLC2A6, SLC2A9
Peritoneal Dialysis-Associated Peritonitis: PIP
Diarrhea Persistent: SERPINA1
Abnormal Size Of Pituitary Gland: NFKB2
  A deviation from the normal size of the pituitary gland. (Human Phenotype Ontology, HP_0012504)
Pancreatitis As A Complication: CRP
Hemangiopericytoma, Malignant: CCN2
Thyroid Nodule Solitary: RET
Dilated Vestibule Of The Inner Ear: COG4, SOX10
  Dilatation of the vestibule of the inner ear. (Human Phenotype Ontology, HP_0011379)
Absent Anterior Chamber Of Eye: BEST1, LRP5
